Organism: Mus musculus
Source: Alliance of Genome Resources disease annotations
Evidence codes: IEA electronic annotation

Associated genes (6):
- Dcdc2a (doublecortin domain containing 2a): implicated via orthology, IEA based on DCDC2 (Hsa)
- Dclk1 (doublecortin-like kinase 1): implicated via orthology, IEA based on zyg-8 (Cel)
- Dclk2 (doublecortin-like kinase 2): implicated via orthology, IEA based on zyg-8 (Cel)
- Dnaaf4 (dynein axonemal assembly factor 4): implicated via orthology, IEA based on DNAAF4 (Hsa)
- Drd4 (dopamine receptor D4): implicated via orthology, IEA based on DRD4 (Hsa)
- Foxp2 (forkhead box P2): implicated via orthology, IEA based on FOXP2 (Hsa)

Further genes annotated to more specific terms (2):
- Orai1 (ORAI calcium release-activated calcium modulator 1)
- Stim1 (stromal interaction molecule 1)

Disease: dyslexia
A reading disorder resulting from a developmental reading disability involving the inability to process graphic symbols resulting in impairment of reading ability.
Identifier: DOID:4428
Synonyms: Developmental Dyslexia; developmental dyslexias; developmental reading disabilities; Developmental Reading Disability; Developmental Reading Disorder; developmental reading disorders
Parent terms: is a reading disorder; is a language disorder
Child terms with annotated genes: Stormorken syndrome (2)
